Organism: Xenopus laevis
Source: Xenbase phenotype annotations

Genes whose perturbation gives this phenotype (6):
- adprhl1.L (ADP-ribosylhydrolase like 1 L homeolog): morpholino injection PMID:32726316; CRISPR PMID:32726316
- adprhl1.S (ADP-ribosylhydrolase like 1 S homeolog): CRISPR PMID:32726316; morpholino injection PMID:32726316
- cav1.L (caveolin 1 L homeolog): morpholino injection PMID:33020520
- cav1.S (caveolin 1 S homeolog): morpholino injection PMID:33020520
- sh3bgr.L (SH3 domain binding glutamate-rich protein L homeolog): morpholino injection PMID:26116879; mRNA injection PMID:26116879
- sh3bgr.S (SH3 domain binding glutamate-rich protein S homeolog): morpholino injection PMID:26116879; mRNA injection PMID:26116879

Phenotype: abnormal sarcomere morphology
Any unspecified morphological anomaly of the sarcomere, such as, for example, abnormal shape or colour.
Identifier: XPO:0141294
Synonyms: abnormal morphology of sarcomere
